Organism: Homo sapiens
Source: miEAA, NPInter mature

microRNAs (5):
- hsa-miR-340-5p
- hsa-miR-346
- hsa-miR-423-5p
- hsa-miR-5195-3p
- hsa-miR-613

microRNA set: NONHSAG047997
